Organism: Macaca mulatta
Source: Gene Ontology annotations
Aspect: biological process
Further genes annotated only to more specific terms: 320
Evidence codes: IBA biological aspect of ancestor; IEA electronic annotation; ISS sequence or structural similarity

Genes annotated directly (5):
- AIMP1 (aminoacyl tRNA synthetase complex interacting multifunctional protein 1): involved in, IBA; IEA
- CCL3 (chemokine (C-C motif) ligand 3): involved in, ISS
- GJA1 (gap junction protein alpha 1): involved in, IBA; IEA
- GJB2 (gap junction protein beta 2): involved in, IBA; IEA; ISS
- GJB4 (gap junction protein beta 4): involved in, IBA; IEA

Genes annotated directly: involved in, IBA (27):
GJB6, ADRA1D, GJD2, GJA8, GJC1, PANX1, FGFBP2, FJX1, GJB1, FGFBP3, GJC2, ADRA1A, GJD3, GJC3, GJB3, GJA5, POMC, GJD4, ADRA1B, BEND7, GJA3, FGFBP1, GJB5, GJA4, GJA10,
PANX2, PANX3

Genes annotated directly: involved in, IEA (23):
TBX5, THY1, CCL5, DHH, FGF14, FGF13, SHH, WNT1, CCL8, FGF11, CXCL13, GPNMB, SH2D1A, CCR5, PKP2, EDN1, WNT2, EREG, EFNB3, STAB1, IHH, FGF12, CCR1

GO term: cell-cell signaling
Any process that mediates the transfer of information from one cell to another. This process includes signal transduction in the receiving cell and, where applicable, release of a ligand and any processes that actively facilitate its transport and presentation to the receiving cell. Examples include signaling via soluble ligands, via cell adhesion molecules and via gap junctions.
Identifier: GO:0007267
Synonyms: cell-cell signalling
Parent terms: is a cell communication; is a signaling
Child terms with annotated genes: mesodermal-endodermal cell signaling (1); endodermal-mesodermal cell signaling (1); gamma-aminobutyric acid signaling pathway (20); signal release (93); autocrine signaling (1); paracrine signaling (2); endocrine signaling (1); cell-cell signaling involved in cell fate commitment (1); c-di-GMP signaling (2); Purkinje myocyte to ventricular cardiac muscle cell signaling (3); synaptic signaling (264); glial cell-neuron signaling (2); neuron-glial cell signaling (1)
